ILDR2 (Homo sapiens): relations recorded in MSigDB transcription factor motif sets

ILDR2 has its expression controlled by GCM1; HSF1; JUN; MAZ; TCF3.